# response to D-galactosamine

Organism: Rattus norvegicus
Source: Gene Ontology annotations
Aspect: biological process
Evidence codes: IEP expression pattern

Any process that results in a change in state or activity of a cell or an organism (in terms of movement, secretion, enzyme production, gene expression, etc.) as a result of a D-galactosamine stimulus.

Genes annotated directly (2):
- Apoe (apolipoprotein E): involved in, IEP PMID:6631239
- mt-Cytb (cytochrome b, mitochondrial): involved in, IEP PMID:9425749

Further genes annotated to more specific terms (1):
- Ptn (pleiotrophin)

Identifier: GO:1904421
Parent terms: is a response to oxygen-containing compound
Child terms with annotated genes: cellular response to D-galactosamine (1)
